Gene list: antennal lobe
Species: Homo sapiens
Database: Harmonizome dataset TISSUES Text-mining Tissue Protein Expression Evidence Scores
Description: The antennal lobe is the deutocerebral neuropil of insect which receives the input from the olfactory sensory neurons on the antenna. Functionally, it shares some similarities with the olfactory bulb in vertebrates. (BRENDA Tissue and Enzyme Source Ontology, BTO_0005269)
Set type: tissue
Association: protein-tissue associations from automated text-mining of biomedical literature
Measurement: association by text-mining

Genes (81):
- LGALS4 (galectin 4)
- PPP1R12A (protein phosphatase 1 regulatory subunit 12A)
- NPS (neuropeptide S)
- LEO1 (LEO1 component of Paf1/RNA polymerase II complex)
- DSCAM (DS cell adhesion molecule)
- OR6Y1 (olfactory receptor family 6 subfamily Y member 1)
- FAIM2 (Fas apoptotic inhibitory molecule 2)
- CMC2 (C-X9-C motif containing 2)
- ANAPC4 (anaphase promoting complex subunit 4)
- RYK (receptor like tyrosine kinase)
- AGO1 (argonaute RISC component 1)
- PHYH (phytanoyl-CoA 2-hydroxylase)
- ACTL6A (actin like 6A)
- CHAT (choline O-acetyltransferase)
- DGAT2L6 (diacylglycerol O-acyltransferase 2 like 6)
- CAMK2G (calcium/calmodulin dependent protein kinase II gamma)
- ATXN2 (ataxin 2)
- PINK1 (PTEN induced kinase 1)
- TDO2 (tryptophan 2,3-dioxygenase)
- SIM2 (SIM bHLH transcription factor 2)
- DYNLL1 (dynein light chain LC8-type 1)
- GYG1 (glycogenin 1)
- TRPA1 (transient receptor potential cation channel subfamily A member 1)
- ELN (elastin)
- MAPT (microtubule associated protein tau)
- ULK1 (unc-51 like autophagy activating kinase 1)
- DGCR8 (DGCR8 microprocessor complex subunit)
- PICK1 (protein interacting with PRKCA 1)
- SLC29A2 (solute carrier family 29 member 2)
- ALPP (alkaline phosphatase, placental)
- NOTCH1 (notch receptor 1)
- APBB1 (amyloid beta precursor protein binding family B member 1)
- ADCY2 (adenylate cyclase 2)
- LIMK1 (LIM domain kinase 1)
- CAV2 (caveolin 2)
- PRDM1 (PR/SET domain 1)
- DROSHA (drosha ribonuclease III)
- CHRNA4 (cholinergic receptor nicotinic alpha 4 subunit)
- CRYGD (crystallin gamma D)
- HSD11B2 (hydroxysteroid 11-beta dehydrogenase 2)
- DLG1 (discs large MAGUK scaffold protein 1)
- WAPL (WAPL cohesin release factor)
- GAD1 (glutamate decarboxylase 1)
- PAM (peptidylglycine alpha-amidating monooxygenase)
- SLC32A1 (solute carrier family 32 member 1)
- MYO5A (myosin VA)
- CD27 (CD27 molecule)
- CASK (calcium/calmodulin dependent serine protein kinase)
- PRODH (proline dehydrogenase 1)
- NUMB (NUMB endocytic adaptor protein)
- SLC5A7 (solute carrier family 5 member 7)
- ACHE (acetylcholinesterase (Yt blood group))
- GNLY (granulysin)
- OSTC (oligosaccharyltransferase complex non-catalytic subunit)
- SYT1 (synaptotagmin 1)
- L1CAM (L1 cell adhesion molecule)
- MUC5B (mucin 5B, oligomeric mucus/gel-forming)
- HDAC3 (histone deacetylase 3)
- TNC (tenascin C)
- ITPR3 (inositol 1,4,5-trisphosphate receptor type 3)
- CAV3 (caveolin 3)
- CYCS (cytochrome c, somatic)
- DECR1 (2,4-dienoyl-CoA reductase 1)
- AGO2 (argonaute RISC catalytic component 2)
- CLOCK (clock circadian regulator)
- HDAC2 (histone deacetylase 2)
- NDUFB11 (NADH:ubiquinone oxidoreductase subunit B11)
- KMT2A (lysine methyltransferase 2A)
- ITPR1 (inositol 1,4,5-trisphosphate receptor type 1)
- SMARCA2 (SWI/SNF related BAF chromatin remodeling complex subunit ATPase 2)
- CALM3 (calmodulin 3)
- CALM2 (calmodulin 2)
- CALM1 (calmodulin 1)
- GAL (galanin and GMAP prepropeptide)
- KAT5 (lysine acetyltransferase 5)
- GUCY2C (guanylate cyclase 2C)
- NPR1 (natriuretic peptide receptor 1)
- DICER1 (dicer 1, ribonuclease III)
- SLC18A3 (solute carrier family 18 member A3)
- MX1 (MX dynamin like GTPase 1)
- MECOM (MDS1 and EVI1 complex locus)
